# ZNF648 (zinc finger protein 648)

Organism: Homo sapiens
Source: ChEA3 tissue library, lung
Content: genes co-expressed with the factor in samples of this tissue

Co-expressed genes (300):
RP11-659P15.2, SPPL2C, OR11H6, PRSS58, OR4A18P, PTCD2P2, CRYAA, RP11-589F4.2, OR4C9P, PPP1R26P4, RP11-59E19.3, BSNDP4, OR4A46P, SPMIP7, RP11-775A1.2, USP17L18, RP13-977E11.1, RP3-492P14.2, AP001425.14, CH507-236L23.4, RP4-614C10.3, TRPC7, VN1R70P, CSHL1, RP11-335L23.2,
TGM7, OR52E6, CTC-235G5.2, RP11-810K23.10, OR5L2, CTD-2564P9.3, OR4C14P, AC007115.3, RP11-603B13.1, AC063976.1, RP11-61D1.3, FAM90A6P, RP11-983G14.2, ANKRD26P2, RP11-296C13.1, AC079776.6, EXTL2P1, MTND2P11, RP11-983G14.5, RP4-555N2.4, IGHEP1, ZNF285CP, AC012075.1, ACTRT1, RP11-127H13.1,
RP11-521C20.1, ANHX, AC006022.4, MTND4P34, OR4A43P, C7orf33, EEF1DP8, RP11-382F24.1, ICE2P2, RP11-60C6.3, MMP26, AC073135.2, MTND5P23, OR6B2, SETP15, RESP18, FAF2P1, RAB42P1, ST13P14, KRTAP12-2, SAPCD2P4, AC062016.3, FAM47C, TACC1P1, UGT2B26P,
CCNB2P1, TUBA3GP, OR2M5, CTC-344H19.6, MRGPRX4, CLDN17, SLITRK2, RP11-278L15.3, FAM47B, SCGB1D1, KRTAP4-6, CCDC166, RP11-614F17.1, TMCO5A, OR9L1P, OR11H4, RP11-68L18.2, MTCYBP29, OSBPL9P4, LL0XNC01-221F2.2, RP11-314A15.2, ASNSP6, SSU72L2, OR10A2, OR4V1P,
RP11-158N24.1, OR9A1P, OR2M4, RP1-272E8.2, RAC1P8, PHB1P17, CYP11B2, FGF3, LRIT1, RP11-449H3.1, AC018634.9, CICP18, TRIM43CP, VN1R96P, UBTFL5, RP11-368M16.10, OR1G1, RP11-651J20.1, OR7E121P, OR52M2P, RP3-347M6.2, REXO1L5P, CENPUP1, SEPHS1P6, RP5-996D20.3,
MGAT2P2, UGT2B25P, IFNWP18, OR11K2P, FAM166AP1, AC092646.1, RPSAP32, MYCLP2, RP11-707M1.9, RP11-641C17.4, CTC-209L16.1, DUX4L20, DUX4L22, DUX4L23, DUX4L24, RP11-638L3.2, GPRASP3P1, MTND1P31, OR4A50P, POM121L8P, RP11-107P7.2, NMNAT1P2, RP11-386I14.2, AC111200.7, RP3-468B3.4,
CTAGE14P, AC004837.3, SPATA31D2P, RP11-366N18.2, MTND5P18, PDYN, NENFP3, RP13-359K18.1, OR5M8, RP11-282M16.1, MTCYBP15, OR5AQ1P, NKX6-3, CEACAM18, RP11-463J7.1, TNP2, TRIM60P19, OR8A3P, RP11-123G9.1, RAET1M, RP11-323K10.1, HNRNPCP9, TUBBP11, GHC-602D8.2, OR4G1P,
RP11-399D15.1, RP11-56P9.11, PGAM3P, RP11-216F5.1, HM190170.1, OR9G1, CTD-2336H13.1, DRD5P2, RP11-119H12.3, LARP7P4, RP11-646J21.7, PRM1, OR5B17, FNDC3CP, RP11-321E2.8, BTN1A1, OR1X5P, AF003529.2, AC079355.1, SIGLEC28P, RP11-1360M22.2, RP11-769N21.2, OR52H1, RP11-216M21.4, OR51B2,
ABCD1P5, CNN2P8, IGHV3-57, RP11-278L15.4, HSPD1P3, RP1-37N7.6, RP11-554D14.1, RP11-377H23.1, CTD-2350C19.5, RP11-810K23.6, RP11-613G13.1, OR10AG1, GCSHP1, AC092170.1, DCLK3, RP11-172C16.5, Z84721.4, AC004062.2, OR6C5P, OR51A6P, GOLGA8CP, SLC38A8, EIF4EBP2P3, RP11-500M10.1, CDK2AP2P3,
CKAP2P1, AC010153.3, PVALEF, TSEN2P1, RIT2, CER1, TOPAZ1, NEK4P3, CTD-2343P13.1, AKR7A2P1, RP11-545A16.3, RP11-307E17.9, PMPCAP1, IFNNP, ARHGAP42P3, TMEM196, RNASEH2B, RP11-536C10.20, FAM90A27P, OR5M9, RP11-529P9.1, RP11-81M19.1, RP11-438N5.4, GLRA2, AC016907.2,
RP11-126O22.4, CLDN25, OR6C74, YRDCP3, OR4D7P, SNX18P14, RP11-392L5.2, RP11-813N20.2, IL22RA2, FTH1P27, AGGF1P4, MTCO1P8, RP11-485C11.1, STIP1P3, TRIM53BP, KCNK4, RP1-300I2.2, APOOP4, LARP1BP3, FAM90A2P, OR2Y1, MAGEB4, ZAN, RP11-407P18.1, ZNF971P,
GABRG1, BRD7P5, AC003682.17, PABPC1P7, CTB-23I7.1, RBMXL3, SOX30, SALL4P2, SOD2P1, SPEM2, RP11-267M23.6, MTCYBP8, RP11-670N15.2, OR5H5P, CTB-49A3.1, CHST5, GSTA7P, RP11-432M8.16, PDGFA, CXADRP1, AC000362.1, GOLGA6B, CACNA1S, SLC4A9, RP11-54P19.1
